GO term: extrinsic component of Golgi membrane
Species: Drosophila melanogaster
Database: Gene Ontology annotations
Description: The component of a Golgi membrane consisting of gene products and protein complexes that are loosely bound to one of its surfaces, but not integrated into the hydrophobic region.
Identifier: GO:0090498
Parent terms: is a extrinsic component of organelle membrane; part of Golgi membrane
Aspect: cellular component
Evidence codes: NAS non-traceable author statement

Complexes and other annotated entities (1):
- COG tethering complex: located in, NAS PMID:31381138
